# Homeobox domain, metazoa

Organism: Caenorhabditis elegans
Source: WormEnrichr library InterPro Domains 2019
Set type: genes whose proteins contain a domain or belong to a family

Genes (17):
- egl-5 (Homeobox protein egl-5)
- ceh-12 (Homeobox domain-containing protein;Homeobox protein ceh-12)
- ceh-2 (Homeobox protein ceh-2)
- ceh-31 (Homeobox protein ceh-31)
- ceh-5 (Homeobox protein ceh-5)
- ceh-16 (Homeobox protein engrailed-like ceh-16)
- vab-15 (Homeobox protein vab-15)
- mab-5 (Homeobox protein mab-5)
- ceh-30 (Homeobox protein ceh-30)
- ceh-24 (Homeobox protein ceh-24)
- ceh-22 (Homeobox domain-containing protein;Homeobox protein ceh-22)
- ceh-1 (Homeobox protein ceh-1)
- ceh-9 (Homeobox protein ceh-9)
- ceh-43 (Homeobox domain-containing protein;Homeobox protein ceh-43)
- ceh-19 (Homeobox protein ceh-19)
- ceh-13 (Homeobox protein ceh-13)
- lin-39 (Homeobox protein lin-39)
